Transcription factor: ZNF558 (zinc finger protein 558)
Species: Homo sapiens
Database: ChEA3 tissue library, urinary
Content: genes co-expressed with the factor in samples of this tissue

Co-expressed genes (300):
ZNF559, ZNF266, ZNF439, GOLGA6L9, ZNF426, ZNF135, ZNF83, ZNF544, ZNF562, L3MBTL1, ZNF84, ZNF320, ZNF605, ZNF785, ZNF814, ZNF561, TTLL3, ZNF548, GSDMB, NAIP, ZKSCAN1, ZNF440, ZNF160, ZFP14, NPIPA1,
ZNF43, ZNF606, PCGF3, FNTA, MLH3, ZNF610, UBAP1L, HERC2P9, RP11-124L9.2, AHSA2P, ZNF549, ZNF141, ZNF248, JMJD7-PLA2G4B, ZNF528, SLC35E2B, SSBP2, NPIPB4, ZNF264, ZNF660, ZNF671, ZBED5, IPO5P1, GSTO2, ZNF506,
ZNF662, ZNF253, ZMYM2, ZNF532, LUC7L, ZNF93, TSHZ2, ZNF611, ZNF780B, GTF2IRD2B, USP49, RSRP1, ZNF250, MRTFB, AVL9, ZNF334, REL, ZNF587, ZNF321P, ZNF121, ZNF429, CCNL2, PIK3C3, ZNF433, RBM5,
CROCCP3, RP11-1023L17.2, ZNF788P, ZNF493, CFLAR, MZF1, ATG14, PCDHB14, CTD-2554C21.2, GPATCH2L, NPHP3, KATNBL1, UGGT2, INTU, PEAK1, EFHC1, CSPG4P12, TMEM198B, B4GALNT2, ZNF776, VPS13B, OGT, ZNF623, ZNF154, ZNF846,
POU5F2, MINDY2, CDKL5, ICE2, ZNF37BP, KBTBD2, LMBR1L, ZNF551, ABCC9, ZNF700, ZNF69, ODF2L, ZNF26, RP11-1023L17.1, SMG1, TBCK, ZNF880, NSUN5P1, ADNP, SZT2, PGAP1, ZNF470, ZNF280D, RP11-124L9.1, ZNF542P,
ZNF677, FAM228B, SPG11, DMTF1, ARID2, TRIM45, STAT2, WASH5P, APOL4, GOLGA8A, ABI2, LRCH3, WDR27, ZNF667, ZNF292, BAZ2B, ATP9B, CAPRIN2, TIA1, KIAA1328, NKTR, CCDC90B, WTIP, ZNF844, PLXNA3,
NEDD4, AC074141.3, MYH7B, ZNF471, TRIM56, ZNF347, ZNF33A, CLK3, ZNF519, ZBTB37, ZSCAN30, PLEKHH1, CHD2, PAN3, H6PD, FNBP4, MAVS, ZNF708, OPHN1, PARP6, ZNF418, FRK, RSKR, ZNF333, GOLGA8B,
ZNF799, SDR42E1, AGO4, SHISA9, FAM111A, ERVW-1, SIDT1, ZNF682, ZNF442, TTC17, NOPCHAP1, HP1BP3, PPIP5K2, KPNA5, WDPCP, CYP3A5, ZNF397, TMEM182, ANKRD10, INTS3, ZNF496, ZNF329, FSIP2, STK31, ADAMTSL3,
ZNF224, ZNF8, DTWD1, NPIPB5, TIGD1, RDH16, NR2C2, KCNE4, EFCAB3, TP53BP1, RP11-848G14.5, ZNF211, CHD6, KLHL24, ADGRG2, PCDHB13, MLANA, SLC35E2A, RASEF, CATSPER2, TBX3, HLA-DQA1, KANSL1, MCTP2, MAML3,
LRRC37A2, RP11-437B10.1, ZNF37A, CCDC125, C12orf76, ZNF44, ZNF559-ZNF177, GTF2IRD2, SLC27A1, SCAF11, MTRFR, SLX4IP, NSD3, ZNF726, LCLAT1, GTF2I, POLI, PIAS2, DDHD1, USP6, FAM241A, PABPC1L, NAPB, DNMT3A, C8orf44,
TSPYL3, EFS, POC1B, ARMCX4, MBD5, ZNF514, NLRP1, RP1-76C18.1, FAM186A, ZNF630, KYNU, ANKMY1, BMPR1A, ZNF285, USP8, HOOK3, SFT2D2, CSAD, ALG9, MBTD1, ZNF586, CCT6A3P, RAB11FIP1P1, UNC80, KCNAB3,
AGBL2, UBN2, EFCAB5, ZNF736, ALG11, NF1, ZNF430, GABBR1, KRABD5, CYP27C1, CATSPERB, WHAMMP2, CCDC144A, OGA, TET2, PCMTD2, TTC6, HYDIN2, ARHGEF9, GPR173, QTMAN, TENM4, REV1, ZNF808, ZNF765
